# galactoside 2-alpha-L-fucosyltransferase activity

Organism: Sus scrofa
Source: Gene Ontology annotations
Aspect: molecular function
Evidence codes: EXP inferred from experiment; IBA biological aspect of ancestor; IEA electronic annotation

Catalysis of the reaction: GDP-L-fucose + beta-D-galactosyl-R = GDP + alpha-L-fucosyl-(1,2)-beta-D-galactosyl-R.

Genes annotated directly (3):
- FUT2B (fucosyltransferase 2B): enables, IEA; IBA
- FUT2 (fucosyltransferase 2): enables, EXP PMID:11132149; EXP PMID:7592879; IEA; IBA
- FUT1 (fucosyltransferase 1 (H blood group)): enables, IEA; IBA

Identifier: GO:0008107
Synonyms: alpha(1,2)-L-fucosyltransferase activity
Parent terms: is a alpha-(1,2)-fucosyltransferase activity
